GPATCH4
Homo sapiens, miEAA, miRTarBase mature

microRNAs (4):
hsa-let-7b-5p, hsa-miR-124-3p, hsa-miR-16-5p, hsa-miR-484
